Organism: Homo sapiens
Source: Harmonizome dataset DisGeNET Gene-Disease Associations
Set type: disease
Association: gene-disease associations curated from genetic association studies
Measurement: genetic association by data aggregation from genome-wide association and other genetic association studies

Genes (108):
ABCC6, ABO, ACE, ACE2, ADORA2A, AEBP1, AGT, AGTR1, ANK1, ATP6V1E1, B3GAT3, BAZ1B, BCOR, BDNF, BMP4, BRAF, CBS, CHST3, CLIC2, CLIP2, COL1A1, COL1A2, COL2A1, COL3A1, COL5A1,
COL5A2, COX7B, DCHS1, DLG3, DSE, ELN, ENPP1, F2, FBN1, FBN2, FIBP, FLNA, FLNC, FMR1, GLIS1, GTF2I, GTF2IRD1, HCCS, HRAS, HSPA14, HSPD1, IFNG, IL6, KRAS, LIMK1,
LMCD1, LMNA, LTBP3, MAP3K7, MED12, MMP14, MMP2, MMP3, MVP, MYH7, MYPN, NDUFB11, PACS1, PCGF2, PLAU, PLD1, PLG, PLOD1, POLG, PRDM5, PRKAA1, PRKAA2, PRKAB1, PTPN11, RAF1,
REN, RFC2, RPL5, RPS6KA3, RYR1, SACS, SCD, SELENON, SH3PXD2B, SHH, SIRT1, SKI, SLC6A2, SMAD3, SMG6, TAB2, TBL2, TGFB1, TGFB2, TGFBR1, TGFBR2, TNFRSF11B, TNXB, TPM2, TPM3,
TRPS1, TSHR, TTN, VPS13B, VWF, XYLT1, XYLT2, ZNF469

Set: Mitral Valve Prolapse Syndrome
disease cluster belonging to disease group cardiovascular (Genetic Association Database)
Link: https://www.disgenet.org/browser/0/1/0/C0026267
